Organism: Homo sapiens
Source: Harmonizome dataset Kinase Library Serine Threonine Kinome Atlas
Set type: kinase
Association: substrate-kinase associations from high-thorughput phosphoproteomics data
Measurement: protein phosphorylation by PSPA

Genes (100):
- PIKFYVE (phosphoinositide kinase, FYVE-type zinc finger containing)
- NHEJ1 (non-homologous end joining factor 1)
- G3BP2 (G3BP stress granule assembly factor 2)
- SRFBP1 (serum response factor binding protein 1)
- MLXIP (MLX interacting protein)
- MTDH (metadherin)
- SMARCAD1 (SNF2 related chromatin remodeling ATPase with DExD box 1)
- PTMA (prothymosin alpha)
- NUCLEOLIN (nucleolin multifunctional protein)
- ZDBF2 (zinc finger DBF-type containing 2)
- AFDN (afadin, adherens junction formation factor)
- THRAP3 (thyroid hormone receptor associated protein 3)
- MARCHF7 (membrane associated ring-CH-type finger 7)
- OSBPL5 (oxysterol binding protein like 5)
- TSFM (Ts translation elongation factor, mitochondrial)
- LARP7 (La ribonucleoprotein 7, transcriptional regulator)
- PELP1 (proline, glutamate and leucine rich protein 1)
- CIC (capicua transcriptional repressor)
- TPMT (thiopurine S-methyltransferase)
- ATF4 (activating transcription factor 4)
- STK3 (serine/threonine kinase 3)
- PSIP1 (PC4 and SRSF1 interacting protein 1)
- AQR (aquarius intron-binding spliceosomal factor)
- CCDC146 (coiled-coil domain containing 146)
- HSP90AB1 (heat shock protein 90 alpha family class B member 1)
- TVP23C (trans-golgi network vesicle protein 23 homolog C)
- NFKBIA (NFKB inhibitor alpha)
- CASKIN2 (CASK interacting protein 2)
- PALLD (palladin, cytoskeletal associated protein)
- TNPO1 (transportin 1)
- MCM3 (minichromosome maintenance complex component 3)
- TOR1AIP1 (torsin 1A interacting protein 1)
- PAF1 (PAF1 component of Paf1/RNA polymerase II complex)
- UBN2 (ubinuclein 2)
- RCAN3 (regulator of calcineurin 3)
- HTATSF1 (HIV-1 Tat specific factor 1)
- GCFC2 (GC-rich sequence DNA-binding factor 2)
- XRN1 (5'-3' exoribonuclease 1)
- MIS18BP1 (MIS18 binding protein 1)
- TVP23B (trans-golgi network vesicle protein 23 homolog B)
- ZNF639 (zinc finger protein 639)
- MAK16 (MAK16 homolog)
- MYH10 (myosin heavy chain 10)
- SF3A3 (splicing factor 3a subunit 3)
- TIFA (TRAF interacting protein with forkhead associated domain)
- SLC9A5 (solute carrier family 9 member A5)
- SLC12A5 (solute carrier family 12 member 5)
- IRAG1 (inositol 1,4,5-triphosphate receptor associated 1)
- TCF25 (TCF25 ribosome quality control complex subunit)
- NOM1 (nucleolar protein with MIF4G domain 1)
- BCLAF1 (BCL2 associated transcription factor 1)
- EPHA7 (EPH receptor A7)
- HERC2 (HECT and RLD domain containing E3 ubiquitin protein ligase 2)
- NOAZFP (nucleolar atypical zinc finger)
- ZEB1 (zinc finger E-box binding homeobox 1)
- PCM1 (pericentriolar material 1)
- BMS1 (BMS1 ribosome biogenesis factor)
- CLSPN (claspin)
- NASP (nuclear autoantigenic sperm protein)
- RIC8A (RIC8 guanine nucleotide exchange factor A)
- RPS6KB2 (ribosomal protein S6 kinase B2)
- NUDC (nuclear distribution C, dynein complex regulator)
- USP16 (ubiquitin specific peptidase 16)
- SCRIB (scribble planar cell polarity protein)
- MAP1A (microtubule associated protein 1A)
- MAP1B (microtubule associated protein 1B)
- KIDINS220 (kinase D interacting substrate 220)
- TGS1 (trimethylguanosine synthase 1)
- CDC34 (cell division cycle 34, ubiquitin conjugating enzyme)
- MGA (MAX dimerization protein MGA)
- ASXL2 (ASXL transcriptional regulator 2)
- ZNF652 (zinc finger protein 652)
- CEP120 (centrosomal protein 120)
- BCL2L13 (BCL2 like 13)
- DVL2 (dishevelled segment polarity protein 2)
- DVL3 (dishevelled segment polarity protein 3)
- GPATCH11 (G-patch domain containing 11)
- CDC25B (cell division cycle 25B)
- GEMIN8 (gem nuclear organelle associated protein 8)
- DIDO1 (death inducer-obliterator 1)
- CD226 (CD226 molecule)
- MDN1 (midasin AAA ATPase 1)
- EIF2S2 (eukaryotic translation initiation factor 2 subunit beta)
- TOP2A (DNA topoisomerase II alpha)
- ABCA2 (ATP binding cassette subfamily A member 2)
- UTP6 (UTP6 small subunit processome component)
- ZC3H8 (zinc finger CCCH-type containing 8)
- SAAL1 (serum amyloid A like 1)
- TBC1D23 (TBC1 domain family member 23)
- SLC4A1AP (solute carrier family 4 member 1 adaptor protein)
- PSMD1 (proteasome 26S subunit, non-ATPase 1)
- CTNNA1 (catenin alpha 1)
- PRDM4 (PR/SET domain 4)
- LEO1 (LEO1 component of Paf1/RNA polymerase II complex)
- BRD9 (bromodomain containing 9)
- PHC3 (polyhomeotic homolog 3)
- CDCA7L (cell division cycle associated 7 like)
- SARNP (SAP domain containing ribonucleoprotein)
- CPD (carboxypeptidase D)
- CHD7 (chromodomain helicase DNA binding protein 7)

Set: ALPHAK3
alpha-kinase 3.  (NCBI Entrez Gene Database, 57538)
